Gene class: Elevated expression in Other brain neurons (cell type) (part 2 of 3)
Species: Homo sapiens
Database: Human Protein Atlas

Genes, continued:
- GNG10: (cell type enhanced, 20.7 nCPM)
- GNG4: (cell type enhanced, 59.3 nCPM)
- GNRH1 (gonadotropin releasing hormone 1): (cell type enhanced, 11.4 nCPM)
- GOLGA7B: (cell type enhanced, 27.4 nCPM)
- GON7: (cell type enhanced, 9.4 nCPM)
- GOSR2: (cell type enhanced, 28.0 nCPM)
- GP1BB: (cell type enhanced, 37.1 nCPM)
- GP6: (cell type enhanced, 6.2 nCPM)
- GPLD1: (cell type enhanced, 68.7 nCPM)
- GPR101: (group enriched, 14.9 nCPM)
- GPR149: (cell type enhanced, 36.0 nCPM)
- GPR158: (cell type enhanced, 365.6 nCPM)
- GPR162: (cell type enhanced, 34.3 nCPM)
- GPR176: (cell type enhanced, 49.4 nCPM)
- GPR179: (cell type enhanced, 3.8 nCPM)
- GPR19: (cell type enhanced, 17.7 nCPM)
- GPR22: (cell type enhanced, 12.4 nCPM)
- GPR26: (cell type enhanced, 4.9 nCPM)
- GPR6: (group enriched, 4.4 nCPM)
- GPR61: (cell type enhanced, 9.8 nCPM)
- GPR63: (cell type enhanced, 23.4 nCPM)
- GPR83: (group enriched, 8.7 nCPM)
- GPRASP2: (group enriched, 42.2 nCPM)
- GPRASP3: (cell type enhanced, 33.9 nCPM)
- GPRIN1: (cell type enhanced, 12.5 nCPM)
- GPS2 (G protein pathway suppressor 2): (cell type enhanced, 33.8 nCPM)
- GPX1: (cell type enhanced, 51.6 nCPM)
- GRIA2 (glutamate ionotropic receptor AMPA type subunit 2): (cell type enhanced, 450.1 nCPM)
- GRIA3: (cell type enhanced, 201.7 nCPM)
- GRIA4: (cell type enhanced, 628.8 nCPM)
- GRID1: (cell type enhanced, 241.9 nCPM)
- GRIK2: (cell type enhanced, 1559.5 nCPM)
- GRIK4: (cell type enhanced, 147.8 nCPM)
- GRIK5 (glutamate ionotropic receptor kainate type subunit 5): (cell type enhanced, 50.1 nCPM)
- GRIN1: (group enriched, 119.0 nCPM)
- GRIN2B: (cell type enhanced, 372.0 nCPM)
- GRIN2D: (cell type enhanced, 24.6 nCPM)
- GRIN3A (glutamate ionotropic receptor NMDA type subunit 3A): (cell type enhanced, 47.6 nCPM)
- GRIP2: (cell type enhanced, 30.2 nCPM)
- GRM1: (cell type enhanced, 98.6 nCPM)
- GRM2: (group enriched, 5.1 nCPM)
- GRM5: (cell type enhanced, 430.4 nCPM)
- GRM7: (cell type enhanced, 753.5 nCPM)
- GRP: (cell type enhanced, 5.8 nCPM)
- GSG1L: (cell type enhanced, 34.0 nCPM)
- GSK3A: (cell type enhanced, 15.6 nCPM)
- GSTT2B (glutathione S-transferase theta 2B): (cell type enhanced, 3.0 nCPM)
- GTF2H1: (cell type enhanced, 41.1 nCPM)
- GTF2H4: (cell type enhanced, 6.6 nCPM)
- GUCY1A2: (cell type enhanced, 167.3 nCPM)
- H2AC25: (cell type enhanced, 7.8 nCPM)
- H2BC26 (H2B clustered histone 26): (group enriched, 3.3 nCPM)
- HAP1: (cell type enhanced, 44.0 nCPM)
- HAPLN4: (group enriched, 12.3 nCPM)
- HAUS3: (cell type enhanced, 3.6 nCPM)
- HAUS7: (cell type enhanced, 4.0 nCPM)
- HCN2: (cell type enhanced, 24.8 nCPM)
- HCN3: (cell type enhanced, 12.2 nCPM)
- HCRT: (cell type enhanced, 21.2 nCPM)
- HCRTR2: (cell type enhanced, 34.7 nCPM)
- HDAC8: (cell type enhanced, 190.0 nCPM)
- HDC: (cell type enhanced, 217.5 nCPM)
- HECW1: (cell type enhanced, 153.2 nCPM)
- HECW2: (cell type enhanced, 190.1 nCPM)
- HERC3: (cell type enhanced, 68.5 nCPM)
- HHLA1: (cell type enhanced, 2.3 nCPM)
- HIGD1C: (cell type enhanced, 3.5 nCPM)
- HILPDA: (cell type enhanced, 4.2 nCPM)
- HMGCLL1 (3-hydroxy-3-methylglutaryl-CoA lyase like 1): (cell type enhanced, 127.1 nCPM)
- HPCAL4: (cell type enhanced, 31.3 nCPM)
- HRH3: (cell type enhanced, 30.1 nCPM)
- HS3ST5: (cell type enhanced, 131.9 nCPM)
- HS6ST3: (cell type enhanced, 628.4 nCPM)
- HSF1 (heat shock transcription factor 1): (cell type enhanced, 23.1 nCPM)
- HSPB2: (cell type enhanced, 1.5 nCPM)
- HTD2: (group enriched, 12.1 nCPM)
- HTR1E: (cell type enhanced, 115.0 nCPM)
- HTR2A: (cell type enhanced, 28.0 nCPM)
- HTR5A: (cell type enhanced, 12.7 nCPM)
- HTR6: (cell type enhanced, 1.3 nCPM)
- HTR7: (cell type enhanced, 25.0 nCPM)
- HYOU1: (cell type enhanced, 30.0 nCPM)
- HYPK: (group enriched, 25.6 nCPM)
- IBTK: (cell type enhanced, 111.4 nCPM)
- ICA1L: (cell type enhanced, 205.9 nCPM)
- IDS (iduronate 2-sulfatase): (cell type enhanced, 217.2 nCPM)
- IFITM10: (cell type enhanced, 10.8 nCPM)
- IFRD1: (cell type enhanced, 45.0 nCPM)
- IFT80: (cell type enhanced, 47.9 nCPM)
- IGFL4: (cell type enhanced, 21.0 nCPM)
- IGLON5: (cell type enhanced, 20.6 nCPM)
- IL11RA: (cell type enhanced, 8.4 nCPM)
- IL1RAPL2: (cell type enhanced, 192.8 nCPM)
- IL27RA: (cell type enhanced, 4.9 nCPM)
- ILDR2 (immunoglobulin like domain containing receptor 2): (cell type enhanced, 50.9 nCPM)
- INA: (cell type enhanced, 78.0 nCPM)
- INO80B: (cell type enhanced, 7.0 nCPM)
- INPP4B: (cell type enhanced, 859.0 nCPM)
- INPP5F: (cell type enhanced, 170.0 nCPM)
- INSM2: (cell type enhanced, 3.0 nCPM)
- INSRR: (cell type enhanced, 13.7 nCPM)
- INSYN1: (cell type enhanced, 10.3 nCPM)
- INSYN2B: (cell type enhanced, 41.4 nCPM)
- INTS3: (cell type enhanced, 36.4 nCPM)
- IPO4: (cell type enhanced, 1.7 nCPM)
- IQCJ (IQ motif containing J): (cell type enhanced, 60.3 nCPM)
- IQSEC3: (group enriched, 119.5 nCPM)
- IRF9: (cell type enhanced, 17.2 nCPM)
- ISL1: (cell type enhanced, 41.1 nCPM)
- ISY1: (cell type enhanced, 12.9 nCPM)
- ITIH4: (cell type enhanced, 12.7 nCPM)
- ITPK1: (cell type enhanced, 38.6 nCPM)
- JAKMIP1: (group enriched, 98.1 nCPM)
- JAKMIP2: (cell type enhanced, 235.6 nCPM)
- JAKMIP3: (cell type enhanced, 49.2 nCPM)
- JMJD7: (cell type enhanced, 5.0 nCPM)
- JPH3: (cell type enhanced, 49.2 nCPM)
- JPH4: (cell type enhanced, 91.0 nCPM)
- KANSL1: (cell type enhanced, 352.0 nCPM)
- KAT6B: (cell type enhanced, 122.6 nCPM)
- KBTBD11 (kelch repeat and BTB domain containing 11): (cell type enhanced, 8.9 nCPM)
- KBTBD4: (cell type enhanced, 8.9 nCPM)
- KBTBD6: (cell type enhanced, 32.5 nCPM)
- KCNA2: (cell type enhanced, 14.5 nCPM)
- KCNA4 (potassium voltage-gated channel subfamily A member 4): (cell type enhanced, 11.1 nCPM)
- KCNB2: (cell type enhanced, 383.4 nCPM)
- KCNC1: (cell type enhanced, 56.3 nCPM)
- KCNC2: (cell type enhanced, 464.7 nCPM)
- KCND2: (cell type enhanced, 1018.9 nCPM)
- KCNF1: (cell type enhanced, 7.7 nCPM)
- KCNH5 (potassium voltage-gated channel subfamily H member 5): (cell type enhanced, 90.6 nCPM)
- KCNH7: (cell type enhanced, 518.4 nCPM)
- KCNIP4: (cell type enhanced, 4307.6 nCPM)
- KCNJ6: (cell type enhanced, 166.8 nCPM)
- KCNJ9: (cell type enhanced, 9.1 nCPM)
- KCNK10: (cell type enhanced, 25.8 nCPM)
- KCNK12: (cell type enhanced, 23.1 nCPM)
- KCNK4: (cell type enhanced, 5.7 nCPM)
- KCNK9: (cell type enhanced, 15.1 nCPM)
- KCNQ2: (cell type enhanced, 50.2 nCPM)
- KCNQ3: (cell type enhanced, 512.5 nCPM)
- KCNS2: (cell type enhanced, 2.5 nCPM)
- KCNT1: (cell type enhanced, 23.6 nCPM)
- KCNT2: (cell type enhanced, 289.2 nCPM)
- KCNV1: (cell type enhanced, 1.9 nCPM)
- KCTD11 (potassium channel tetramerization domain containing 11): (cell type enhanced, 1.2 nCPM)
- KCTD16: (cell type enhanced, 184.1 nCPM)
- KCTD7: (cell type enhanced, 28.0 nCPM)
- KDM4A (lysine demethylase 4A): (cell type enhanced, 21.0 nCPM)
- KHDRBS2: (cell type enhanced, 428.2 nCPM)
- KIAA0319: (cell type enhanced, 154.2 nCPM)
- KIAA0408 (KIAA0408): (cell type enhanced, 39.6 nCPM)
- KIAA0930: (cell type enhanced, 130.4 nCPM)
- KIAA1549L: (cell type enhanced, 156.1 nCPM)
- KIF1A (kinesin family member 1A): (cell type enhanced, 132.8 nCPM)
- KIF26B (kinesin family member 26B): (cell type enhanced, 141.3 nCPM)
- KIF3A: (cell type enhanced, 195.2 nCPM)
- KIF3C: (cell type enhanced, 67.6 nCPM)
- KIF5A (kinesin family member 5A): (cell type enhanced, 124.9 nCPM)
- KIF5C: (cell type enhanced, 210.2 nCPM)
- KIFC2: (cell type enhanced, 48.8 nCPM)
- KIRREL3: (cell type enhanced, 218.7 nCPM)
- KLHL1: (cell type enhanced, 263.1 nCPM)
- KLHL32 (kelch like family member 32): (cell type enhanced, 200.4 nCPM)
- KRTAP5-11: (cell type enhanced, 1.4 nCPM)
- KSR2: (cell type enhanced, 278.5 nCPM)
- KYAT1: (cell type enhanced, 33.8 nCPM)
- L1CAM: (cell type enhanced, 44.3 nCPM)
- L3MBTL1: (cell type enhanced, 30.5 nCPM)
- LASP1NB: (cell type enhanced, 25.2 nCPM)
- LAT: (cell type enhanced, 4.6 nCPM)
- LBHD2: (cell type enhanced, 3.1 nCPM)
- LDHA: (cell type enhanced, 90.7 nCPM)
- LENG8: (cell type enhanced, 65.5 nCPM)
- LENG9: (cell type enhanced, 4.8 nCPM)
- LGI1: (cell type enhanced, 87.1 nCPM)
- LGI2: (cell type enhanced, 8.2 nCPM)
- LGI3: (cell type enhanced, 14.7 nCPM)
- LHFPL4: (cell type enhanced, 76.4 nCPM)
- LINGO2: (cell type enhanced, 722.3 nCPM)
- LONRF1: (cell type enhanced, 44.8 nCPM)
- LORICRIN: (cell type enhanced, 5.8 nCPM)
- LRCH2: (cell type enhanced, 61.7 nCPM)
- LRCH4: (cell type enhanced, 13.8 nCPM)
- LRFN1: (cell type enhanced, 10.9 nCPM)
- LRFN5: (cell type enhanced, 487.3 nCPM)
- LRP11: (cell type enhanced, 33.1 nCPM)
- LRP1B: (cell type enhanced, 3835.1 nCPM)
- LRP3: (cell type enhanced, 27.2 nCPM)
- LRP6: (cell type enhanced, 68.6 nCPM)
- LRRC3B: (cell type enhanced, 97.3 nCPM)
- LRRC4B: (cell type enhanced, 64.3 nCPM)
- LRRC4C: (cell type enhanced, 1649.3 nCPM)
- LRRC55: (cell type enhanced, 6.0 nCPM)
- LRRC7: (cell type enhanced, 760.9 nCPM)
- LRRN2: (cell type enhanced, 68.8 nCPM)
- LRRN3: (cell type enhanced, 69.0 nCPM)
- LRRTM1: (cell type enhanced, 12.2 nCPM)
- LRRTM2: (cell type enhanced, 23.3 nCPM)
- LRRTM4: (cell type enhanced, 2302.9 nCPM)
- LRTM2: (group enriched, 9.8 nCPM)
- LSAMP (limbic system associated membrane protein): (cell type enhanced, 3212.0 nCPM)
- LSMEM1: (cell type enhanced, 8.4 nCPM)
- LSS: (cell type enhanced, 60.5 nCPM)
- LUC7L2: (cell type enhanced, 224.3 nCPM)
- LY6E: (cell type enhanced, 35.5 nCPM)
- LY6G5B: (group enriched, 4.1 nCPM)
- LY6H: (cell type enhanced, 216.7 nCPM)
- LYNX1: (cell type enhanced, 27.0 nCPM)
- MAGEC3: (cell type enhanced, 8.5 nCPM)
- MAGED4B: (cell type enhanced, 1.6 nCPM)
- MAGEE1: (cell type enhanced, 24.1 nCPM)
- MAGEE2: (cell type enhanced, 1.9 nCPM)
- MAGEL2: (group enriched, 23.8 nCPM)
- MAML1 (mastermind like transcriptional coactivator 1): (cell type enhanced, 20.2 nCPM)
- MANEAL: (cell type enhanced, 21.4 nCPM)
- MANSC1 (MANSC domain containing 1): (cell type enhanced, 14.2 nCPM)
- MAOB (monoamine oxidase B): (cell type enhanced, 174.2 nCPM)
- MAP1B: (cell type enhanced, 747.1 nCPM)
- MAP2: (cell type enhanced, 936.3 nCPM)
- MAP6: (cell type enhanced, 94.8 nCPM)
- MAP7D2: (cell type enhanced, 71.6 nCPM)
- MAPK8IP2: (cell type enhanced, 34.0 nCPM)
- MAPT: (group enriched, 295.2 nCPM)
- MARCHF1: (cell type enhanced, 787.2 nCPM)
- MARCHF11: (cell type enhanced, 87.5 nCPM)
- MARCHF4: (cell type enhanced, 92.2 nCPM)
- MAST1: (cell type enhanced, 107.5 nCPM)
- MBOAT7: (cell type enhanced, 53.4 nCPM)
- MC1R: (cell type enhanced, 3.5 nCPM)
- MC4R: (group enriched, 11.6 nCPM)
- MCHR1: (cell type enhanced, 4.4 nCPM)
- MCRIP1: (cell type enhanced, 26.9 nCPM)
- MDGA2: (cell type enhanced, 1785.0 nCPM)
- MED17: (cell type enhanced, 28.9 nCPM)
- MED18: (cell type enhanced, 2.0 nCPM)
- MED20: (cell type enhanced, 3.6 nCPM)
- MED22: (cell type enhanced, 5.5 nCPM)
- MEGF10 (multiple EGF like domains 10): (cell type enhanced, 109.2 nCPM)
- MEGF11: (cell type enhanced, 96.8 nCPM)
- MEIS3: (cell type enhanced, 44.0 nCPM)
- MEMO1 (mediator of cell motility 1): (group enriched, 175.2 nCPM)
- MEPE: (group enriched, 17.8 nCPM)
- MGAT3: (cell type enhanced, 33.4 nCPM)
- MGAT4C (MGAT4 family member C): (cell type enhanced, 374.4 nCPM)
- MGAT5B: (cell type enhanced, 12.8 nCPM)
- MIEF2: (cell type enhanced, 8.6 nCPM)
- MINAR1: (cell type enhanced, 14.1 nCPM)
- MINAR2: (cell type enhanced, 1.9 nCPM)
- MISO1: (cell type enhanced, 24.6 nCPM)
- MISP3: (cell type enhanced, 17.8 nCPM)
- MLLT11: (cell type enhanced, 76.3 nCPM)
- MMP17: (cell type enhanced, 28.9 nCPM)
- MOAP1: (cell type enhanced, 74.0 nCPM)
- MOSMO: (cell type enhanced, 116.6 nCPM)
- MRAP2: (cell type enhanced, 46.0 nCPM)
- MRM1: (cell type enhanced, 4.9 nCPM)
- MRM2: (cell type enhanced, 9.0 nCPM)
- MRNIP: (cell type enhanced, 37.4 nCPM)
- MRPL12: (cell type enhanced, 10.6 nCPM)
- MRPL38: (cell type enhanced, 22.1 nCPM)
- MRPL45: (cell type enhanced, 16.9 nCPM)
- MRPS12 (mitochondrial ribosomal protein S12): (cell type enhanced, 8.5 nCPM)
- MRPS18B: (cell type enhanced, 11.4 nCPM)
- MRPS24: (cell type enhanced, 25.3 nCPM)
- MRPS5: (cell type enhanced, 74.9 nCPM)
- MSANTD3: (cell type enhanced, 35.4 nCPM)
- MSH5: (cell type enhanced, 6.2 nCPM)
- MTCL3: (group enriched, 57.1 nCPM)
- MTMR7: (cell type enhanced, 117.3 nCPM)
- MTMR9: (cell type enhanced, 53.5 nCPM)
- MTUS2: (cell type enhanced, 367.8 nCPM)
- MYG1: (cell type enhanced, 26.9 nCPM)
- MYT1L (myelin transcription factor 1 like): (cell type enhanced, 538.8 nCPM)
- NAALAD2: (cell type enhanced, 65.4 nCPM)
- NACAD (NAC alpha domain containing): (cell type enhanced, 18.1 nCPM)
- NALCN (sodium leak channel, non-selective): (cell type enhanced, 340.3 nCPM)
- NALF1: (cell type enhanced, 3017.0 nCPM)
- NANOS3: (group enriched, 9.4 nCPM)
- NAP1L2: (cell type enhanced, 35.5 nCPM)
- NAP1L3: (cell type enhanced, 84.0 nCPM)
- NAP1L5: (cell type enhanced, 72.2 nCPM)
- NCAM1: (cell type enhanced, 669.6 nCPM)
- NCAM2: (cell type enhanced, 921.1 nCPM)
- NCDN: (cell type enhanced, 56.1 nCPM)
- NDN: (cell type enhanced, 113.7 nCPM)
- NDRG4: (cell type enhanced, 109.8 nCPM)
- NDST3: (cell type enhanced, 110.0 nCPM)
- NDST4: (group enriched, 53.8 nCPM)
- NDUFS1: (cell type enhanced, 101.3 nCPM)
- NECAB1: (cell type enhanced, 152.5 nCPM)
- NECAB2: (cell type enhanced, 40.8 nCPM)
- NEFL: (cell type enhanced, 114.2 nCPM)
- NEFM: (cell type enhanced, 54.5 nCPM)
- NEGR1: (cell type enhanced, 1312.9 nCPM)
- NEIL2: (cell type enhanced, 17.7 nCPM)
- NELL1: (cell type enhanced, 116.1 nCPM)
- NELL2 (neural EGFL like 2): (cell type enhanced, 206.1 nCPM)
- NETO1: (cell type enhanced, 59.6 nCPM)
- NEU1: (cell type enhanced, 14.8 nCPM)
- NEURL4: (cell type enhanced, 7.9 nCPM)
- NEXMIF: (cell type enhanced, 155.8 nCPM)
- NFKBIL1: (cell type enhanced, 10.8 nCPM)
- NGB: (cell type enhanced, 37.9 nCPM)
- NGRN: (cell type enhanced, 8.1 nCPM)
- NHLH2: (cell type enhanced, 6.0 nCPM)
- NICN1: (group enriched, 2.3 nCPM)
- NIPA1: (cell type enhanced, 41.8 nCPM)
- NKAIN1: (cell type enhanced, 27.2 nCPM)
- NKAIN2: (cell type enhanced, 828.6 nCPM)
- NKAIN3 (sodium/potassium transporting ATPase interacting 3): (cell type enhanced, 394.3 nCPM)
- NLGN1: (cell type enhanced, 1592.0 nCPM)
- NLGN2: (group enriched, 31.6 nCPM)
- NLGN4X: (cell type enhanced, 186.2 nCPM)
- NLGN4Y: (cell type enhanced, 258.7 nCPM)
- NMBR: (cell type enhanced, 9.7 nCPM)
- NME2 (NME/NM23 nucleoside diphosphate kinase 2): (cell type enhanced, 50.2 nCPM)
- NMNAT2: (cell type enhanced, 253.6 nCPM)
- NMS: (cell type enhanced, 1.6 nCPM)
- NNAT: (cell type enhanced, 137.8 nCPM)
- NOL4: (cell type enhanced, 250.5 nCPM)
- NOMO1 (NODAL modulator 1): (cell type enhanced, 14.3 nCPM)
- NOP2: (cell type enhanced, 9.7 nCPM)
- NOVA1: (cell type enhanced, 685.8 nCPM)
- NOVA2 (NOVA alternative splicing regulator 2): (cell type enhanced, 38.3 nCPM)
- NOX5: (cell type enhanced, 1.7 nCPM)
- NPAS4: (cell type enhanced, 3.0 nCPM)
- NPBWR1: (cell type enhanced, 1.5 nCPM)
- NPFFR1: (cell type enhanced, 10.3 nCPM)
- NPHP3: (group enriched, 43.1 nCPM)
- NPIPA1: (cell type enhanced, 22.8 nCPM)
- NPM2 (nucleophosmin/nucleoplasmin 2): (cell type enhanced, 34.1 nCPM)
- NPSR1: (cell type enhanced, 14.1 nCPM)
- NPTXR: (cell type enhanced, 40.0 nCPM)
- NPY5R: (cell type enhanced, 3.3 nCPM)
- NRG1: (cell type enhanced, 1174.1 nCPM)
- NRG2: (cell type enhanced, 131.2 nCPM)
- NRG3: (cell type enhanced, 2880.5 nCPM)
- NRL: (cell type enhanced, 4.7 nCPM)
- NRN1L (neuritin 1 like): (cell type enhanced, 2.3 nCPM)
- NRSN1: (cell type enhanced, 133.2 nCPM)
- NRXN1: (cell type enhanced, 2385.1 nCPM)
- NRXN2 (neurexin 2): (cell type enhanced, 78.3 nCPM)
- NRXN3: (cell type enhanced, 2871.5 nCPM)
- NSF: (cell type enhanced, 157.3 nCPM)
- NSG1 (neuronal vesicle trafficking associated 1): (cell type enhanced, 120.8 nCPM)
- NSG2: (cell type enhanced, 175.9 nCPM)
- NTRK1: (cell type enhanced, 19.0 nCPM)
- NTRK3: (cell type enhanced, 258.7 nCPM)
- NUDT10: (cell type enhanced, 8.3 nCPM)
- NUDT11: (cell type enhanced, 16.1 nCPM)
- NUP160: (cell type enhanced, 47.0 nCPM)
- NWD2: (cell type enhanced, 131.9 nCPM)
- NXPH1: (cell type enhanced, 206.7 nCPM)
- NYAP1: (cell type enhanced, 18.2 nCPM)
- NYAP2: (cell type enhanced, 200.3 nCPM)
- OLFM1: (cell type enhanced, 68.8 nCPM)
- OLFM3: (cell type enhanced, 195.9 nCPM)
- OPCML: (cell type enhanced, 1159.7 nCPM)
- OPRD1: (cell type enhanced, 27.8 nCPM)
- OPRK1: (cell type enhanced, 17.2 nCPM)
- OPRL1: (cell type enhanced, 11.9 nCPM)
- OPRM1 (opioid receptor mu 1): (cell type enhanced, 100.3 nCPM)
- OR10D3: (cell type enhanced, 1.2 nCPM)
- OR2AG2: (cell type enhanced, 3.2 nCPM)
- OR2AJ1: (cell type enhanced, 1.1 nCPM)
- OR2H2: (cell type enhanced, 1.1 nCPM)
- OR2L13: (cell type enhanced, 3.7 nCPM)
- OR2L2: (cell type enhanced, 7.1 nCPM)
- OR2L3: (cell type enhanced, 12.7 nCPM)
- OR2L5: (cell type enhanced, 8.7 nCPM)
- OR2M2: (cell type enhanced, 1.6 nCPM)
- OR2M3: (cell type enhanced, 4.0 nCPM)
- OR2M4: (cell type enhanced, 6.2 nCPM)
- OR6A2: (cell type enhanced, 3.5 nCPM)
- OR8A1: (cell type enhanced, 10.2 nCPM)
- OTP: (group enriched, 19.6 nCPM)
- OTUD1: (cell type enhanced, 6.4 nCPM)
- OTUD7A: (cell type enhanced, 203.9 nCPM)
- OVCH1: (cell type enhanced, 30.6 nCPM)
- OXT: (cell type enriched, 1009.0 nCPM)
- PABPC1L2B: (cell type enhanced, 8.4 nCPM)
- PABPN1: (cell type enhanced, 102.8 nCPM)
- PACSIN1: (group enriched, 55.9 nCPM)
- PADI1: (cell type enhanced, 1.1 nCPM)
- PAK3: (cell type enhanced, 583.3 nCPM)
- PAK5: (cell type enhanced, 118.0 nCPM)
- PAM16: (cell type enhanced, 29.7 nCPM)
- PANK4: (cell type enhanced, 5.9 nCPM)
- PANX2: (cell type enhanced, 37.0 nCPM)
- PANX3: (group enriched, 4.0 nCPM)
- PCDH10: (cell type enhanced, 79.4 nCPM)
- PCDH11X: (cell type enhanced, 319.5 nCPM)
- PCDH17: (cell type enhanced, 139.4 nCPM)
- PCDH19: (cell type enhanced, 53.1 nCPM)
- PCDH20: (cell type enhanced, 9.0 nCPM)
- PCDH7: (cell type enhanced, 617.5 nCPM)
- PCDH8: (cell type enhanced, 24.6 nCPM)
- PCDHA4: (cell type enhanced, 1.1 nCPM)
- PCDHA5: (cell type enhanced, 1.3 nCPM)
- PCDHA6 (protocadherin alpha 6): (cell type enhanced, 21.2 nCPM)
- PCDHB14: (group enriched, 6.0 nCPM)
- PCDHGA10: (group enriched, 13.5 nCPM)
- PCDHGA5: (cell type enhanced, 1.7 nCPM)
- PCDHGA6: (cell type enhanced, 2.1 nCPM)
- PCDHGB4: (cell type enhanced, 2.2 nCPM)
- PCDHGB6: (cell type enhanced, 2.1 nCPM)
- PCDHGC3 (protocadherin gamma subfamily C, 3): (cell type enhanced, 39.0 nCPM)
- PCGF2: (cell type enhanced, 10.8 nCPM)
- PCLO: (cell type enhanced, 670.5 nCPM)
- PCSK1: (group enriched, 72.5 nCPM)
- PCSK1N: (cell type enhanced, 886.0 nCPM)
- PCSK2: (cell type enhanced, 255.2 nCPM)
- PDCD6: (cell type enhanced, 57.6 nCPM)
- PDE1C: (cell type enhanced, 413.5 nCPM)
- PDE4C: (cell type enhanced, 2.5 nCPM)
- PDE8B: (cell type enhanced, 224.6 nCPM)
- PDLIM2: (cell type enhanced, 8.8 nCPM)
- PDXP: (group enriched, 50.6 nCPM)
- PDZD4: (cell type enhanced, 14.9 nCPM)
- PDZD7: (cell type enhanced, 16.5 nCPM)
- PDZD9: (cell type enhanced, 3.2 nCPM)
- PEG10: (cell type enhanced, 444.7 nCPM)
- PEG3: (cell type enhanced, 6.4 nCPM)
- PEX26: (cell type enhanced, 17.8 nCPM)
- PFDN5: (cell type enhanced, 49.1 nCPM)
- PHF1: (cell type enhanced, 34.2 nCPM)
- PHF24 (PHD finger protein 24): (cell type enhanced, 14.5 nCPM)
- PHYHIP: (cell type enhanced, 30.8 nCPM)
- PIANP: (cell type enhanced, 46.9 nCPM)
- PIGS: (cell type enhanced, 17.4 nCPM)
- PIGW (phosphatidylinositol glycan anchor biosynthesis class W): (cell type enhanced, 4.3 nCPM)
- PIK3R2: (group enriched, 11.7 nCPM)
- PILRB: (cell type enhanced, 35.9 nCPM)
- PINX1: (cell type enhanced, 9.7 nCPM)
- PIP4K2B: (cell type enhanced, 41.4 nCPM)
- PKD1L1: (cell type enhanced, 40.0 nCPM)
- PKIA: (cell type enhanced, 137.3 nCPM)
- PLA2G4B: (group enriched, 14.9 nCPM)
- PLCH2: (cell type enhanced, 12.9 nCPM)
- PLCL2: (cell type enhanced, 118.8 nCPM)
- PLPP4: (cell type enhanced, 55.2 nCPM)
- PLPPR1: (cell type enhanced, 73.6 nCPM)
- PLPPR2: (cell type enhanced, 38.7 nCPM)
- PLPPR3: (cell type enhanced, 33.0 nCPM)
- PLPPR4: (cell type enhanced, 153.8 nCPM)
- PLPPR5 (phospholipid phosphatase related 5): (cell type enhanced, 62.0 nCPM)
- PLSCR3: (group enriched, 5.8 nCPM)
- PLXNA4: (cell type enhanced, 157.5 nCPM)
- PMCH: (cell type enriched, 81.0 nCPM)
- PMF1: (cell type enhanced, 12.0 nCPM)
- PNCK: (cell type enhanced, 61.8 nCPM)
- PNMA2: (cell type enhanced, 129.8 nCPM)
- PNMA3: (cell type enhanced, 54.0 nCPM)
- PNMA5: (cell type enhanced, 22.3 nCPM)
- PNMA6A: (cell type enhanced, 18.6 nCPM)
- PNMA6F: (cell type enhanced, 13.8 nCPM)
- PNMA8A (PNMA family member 8A): (cell type enhanced, 43.6 nCPM)
- PNMA8C: (cell type enhanced, 24.0 nCPM)
- PNOC: (cell type enhanced, 15.5 nCPM)
- PODNL1: (cell type enhanced, 5.7 nCPM)
- PODXL2: (cell type enhanced, 98.3 nCPM)
- POLR3G: (cell type enhanced, 45.5 nCPM)
- POU3F2: (cell type enhanced, 18.9 nCPM)
- PPAN: (group enriched, 8.1 nCPM)
- PPFIA2: (cell type enhanced, 975.2 nCPM)
- PPFIA4: (cell type enhanced, 29.5 nCPM)
- PPM1B: (cell type enhanced, 91.6 nCPM)
- PPM1E: (cell type enhanced, 400.7 nCPM)
- PPP2R2C: (cell type enhanced, 140.7 nCPM)
- PPP4R4: (group enriched, 78.9 nCPM)
- PPT2: (cell type enhanced, 5.9 nCPM)
- PRDM12 (PR/SET domain 12): (cell type enhanced, 3.7 nCPM)
- PRELID3A: (cell type enhanced, 23.2 nCPM)
- PRIMA1: (cell type enhanced, 29.8 nCPM)
- PRKACA: (cell type enhanced, 42.7 nCPM)
- PRKAG1: (cell type enhanced, 36.5 nCPM)
- PRKAR1B: (cell type enhanced, 151.8 nCPM)
- PRORP: (group enriched, 48.3 nCPM)
- PRR16: (cell type enhanced, 194.3 nCPM)
- PRR3: (cell type enhanced, 25.9 nCPM)
- PRR36: (cell type enhanced, 14.6 nCPM)
- PRRG3: (cell type enhanced, 17.8 nCPM)
- PRRT1: (cell type enhanced, 20.7 nCPM)
- PRRT2: (cell type enhanced, 28.7 nCPM)
- PRRT4: (group enriched, 8.0 nCPM)
- PRSS50: (cell type enhanced, 1.1 nCPM)
- PRSS53: (cell type enhanced, 4.0 nCPM)
- PRXL2B: (cell type enhanced, 13.0 nCPM)
- PSEN2: (cell type enhanced, 12.2 nCPM)
- PSMA2: (cell type enhanced, 9.5 nCPM)
- PSMA6: (group enriched, 57.1 nCPM)
- PTCHD1: (cell type enhanced, 30.5 nCPM)
- PTCHD4 (patched domain containing 4): (cell type enhanced, 79.2 nCPM)
